# Infertility

Organism: Homo sapiens
Source: Harmonizome dataset DISEASES Text-mining Gene-Disease Association Evidence Scores 2025
Set type: disease
Association: gene-disease associations from automated text-mining of biomedical literature
Measurement: association by text-mining

Inability to reproduce after a specified period of unprotected intercourse. Reproductive sterility is permanent infertility. (Experimental Factor Ontology, EFO_0000545)

Genes (3083):
AMH, GNRH1, GDF9, FSHR, PRL, BMP15, SHBG, KISS1, DAZL, SYCP3, ZP3, CYP19A1, STRA8, INS, LHCGR, ESR1, PRM2, DAZ1, SLCO2A1, PLCZ1, FSHB, DDX4, SPO11, CYP11A1, HOXA10,
ZP2, SYCP1, KISS1R, ZP4, ESR2, CYP17A1, NR5A1, HSD3B1, TNP2, PGR, LEP, ZP1, TNP1, SRY, STAR, CATSPER1, AMHR2, IL6, CATSPER2, IGF1, PRM1, GNRHR, TEX11, FOXL2, ALB,
INSL3, TNF, AR, IZUMO1, NANOS3, SYCE1, POMC, IL1B, NANOS2, RHCG, NOBOX, PIWIL1, TAC3, LIF, DMRT1, ACTB, GAPDH, TGFB1, SOHLH1, FIGLA, REC8, PATL2, WNT4, PIWIL4, DPY19L2,
AKT1, TLE6, AKAP4, ACR, DNAH1, IGFBP1, CASP3, SPATA16, TP53, STAG3, BOLL, PXDNL, POU5F1, PXDN, UNK, MSH4, MEIOB, BCL2, PIK3CA, TEX12, PRDM9, PIK3CG, HORMAD1, PIK3CB, PIK3CD,
ZBTB16, TUBB8, KDM6A, IFNG, GPX3, GPX5, IL10, OXT, SOHLH2, FMR1, PAEP, KITLG, CFTR, CXCL8, CCDC169-SOHLH2, MTOR, AKAP3, PIWIL2, TACR3, WEE2, GPX7, HSD3B2, GPX6, GFRA1, GPX2,
GPX8, NLRP5, USP9Y, SPACA1, BPY2, CD4, ODF1, HSD17B1, CDY1, HSD17B3, EGF, IL1A, ZPBP, SMC1B, PROKR2, CDY2A, KIT, PTGS2, SOX9, TEX15, RAD21L1, MTHFR, IGF2, PADI6, CYP21A2,
TEX101, SPEF2, CATSPER3, CFAP43, SPATA22, SYCE2, BAX, SYCE3, SEPTIN12, BPY2B, BPY2C, BRCA1, CTNNB1, FGF2, NR0B1, YBX2, ANOS1, FOXO1, DNAH5, FOXO3, ADIPOQ, HFM1, CCDC39, MEI1, ASTL,
SPEM1, PCNA, AURKC, OOEP, HORMAD2, SUN5, RNF212, C14orf39, DNAH17, BMP4, KLHL10, DAZ3, DAZ2, KCNU1, DICER1, DPPA3, ACTL7A, SNRPN, TMEM95, INSR, CFAP44, TSSK6, CCDC40, MCM8, TERB1,
PTEN, SEMG1, H3-3B, NANOG, DHRS11, PPARG, DNAI1, MOV10L1, SIRT1, H3C12, GJA1, GAPDHS, RSPH4A, H3-4, SYCP2, GDNF, NPY, H3-5, DNAH11, CCL2, USP26, CLDN11, H3C13, ADAM2, PRKACB,
PRKACG, REC114, PRKACA, BRCA2, MAPK3, LHX8, HOXA11, MEST, CFAP69, STAT3, DDX3Y, BTG4, DNMT3L, CD8A, TLR4, FN1, KHDC3L, CRISP2, CYCS, RBMY1A1, IL4, RSPH1, DENND1A, TDRD9, RXFP2,
CATSPER4, PDYN, PRDM14, ATM, LEPR, MAJIN, GATA4, PROK2, CRP, FGF8, STRC, MCM9, RSPH9, IL17A, DEFB126, LBR, ANXA5, DNTT, GPER1, HSFY1, CCNO, DNAI2, IL2, PTPRC, TSPY1,
FST, FGF9, JUN, TDRD1, CDH1, MMP9, CD9, SOX2, PMFBP1, DNAH8, WT1, CRISP1, NPVF, TEX14, THY1, DNMT1, EFCAB9, CDY1B, LTF, UTF1, ZFY, CLGN, LIFR, GHRL, TSSK2,
ODF2, PRLR, HSPA4, AGRP, NANOS1, MYC, BMPR1B, CREM, TG, BRDT, TRH, MEIOC, TEKT1, CRH, TERB2, DNAAF1, ADCY10, NFKB1, SERPINE2, KL, ZAR1, ACRV1, CLPP, TDRD5, PIK3C3,
IL18, SPACA6, H2AC20, MAEL, MSH5, H2AC18, FGF7, ID4, DNMT3A, CNTD1, LDHC, SPAG9, HSD17B2, SPAG6, M1AP, TEKT2, NR2F2, FGF4, ADGRG2, CSF3, FOS, CDK1, CREB1, PGK2, HSPD1,
POTEF, TSKS, DNAH6, HLA-G, SPAM1, TSSK4, SPATA6, FGF17, HIF1A, SERPINE1, INHBB, TAF7L, SLC2A4, RAD51, SPACA4, SOX3, H2BC21, SEMG2, DNMT3B, SOX17, IGF1R, PRSS37, FGF10, SHOC1, LIN28A,
TPO, SLC26A8, ADGRA3, DNALI1, ITGB3, GJA4, IL11, TFAP2C, MCIDAS, SPAG1, TCP11, DNAH9, SPESP1, CASP9, PABPN1L, HAND2, CHD7, H1-6, RSPH3, FGF18, ETV5, FGF5, HSP90AA1, CD34, FASLG,
TJP1, GSR, IHH, GCNA, SHOX, DNAAF3, HSP90AB1, LHX1, DROSHA, ENG, FGF16, ESPL1, TRIP13, HMOX1, REN, CATSPERB, TSSK3, IRS1, MMP2, PRDM1, FGF22, CD44, FGF6, FOXP3, GPX4,
SMAD2, HYDIN, FGF3, QRICH2, FGF20, OVGP1, C1orf146, FBXO43, SRC, CDH2, PAPPA, H1-7, FANCM, EPPIN, CCL5, CSF2, OCLN, TEKT3, FTO, GTSF1, DMC1, EGFR, PROK1, CFAP70, FSIP2,
CATSPERD, CAPZA3, AHR, AREG, DNAAF2, HBEGF, FGFR1, NCAM1, CCNB1, SRD5A2, DND1, SUSD2, PGRMC1, CALM3, CSH1, SPATA3, OAZ3, MARF1, NGF, SPA17, DNAAF5, ACE, METTL3, BCL6B, H2AX,
BMP2, PLD6, CSH2, BDNF, MUC1, TLR2, SPAG17, CYP26B1, BUB1B, PEG3, ZFX, SALL4, CCK, PICK1, ANKRD31, SUN1, DRC1, NLRP2, CDK2, AGT, FOXJ1, RSPO1, ACE2, CCND1, TDRD6,
LGALS4, PPARGC1A, CALML3, AFP, CALML6, CALML5, CALML4, HSPA2, ZMYND10, RPL19, CABYR, INHBA, GPT, TGFB3, GCG, DDX25, SOD2, SMAD3, SCARB1, PPARA, RETN, CYP11B1, HAS2, PLG, WNT7A,
TOR1A, IL15, DNAAF4, MED12, CDY2B, DNAH2, WBP2NL, FCGR3A, NT5E, DAZ4, EMX2, FCGR3B, RETNLB, CDC20, SPP1, ERVW-1, ZMYND15, FKBP4, SLCO6A1, NSMF, NFE2L2, CHEK2, BMP8B, INHA, KLF4,
SLC9C1, PTTG2, CSF1, ITGB1, NLRP7, MEIKIN, PGF, HSF2BP, GNRH2, TIMP1, GMNC, CATSPERE, AGO2, CCN2, CNOT7, LOX, FGF13, ROPN1L, CPEB1, ATP2B4, ALKBH5, DIAPH2, GSTM1, CXCL12, BMP7,
TET1, SMCP, KLK3, YTHDF2, TBL1X, IL13, CYP1A1, SGO2, ICAM1, TNFAIP6, PECAM1, TTC29, TDRD7, MC4R, CFAP65, CEP135, IGFBP3, GHRH, NR3C1, HSPA5, NPFFR1, SOX8, ARMC2, RAD50, VCY1B,
CCDC42, CCNL2, NAMPT, CFAP47, SDC1, FOXA2, YTHDC2, DRC4, DRC2, H2BC1, AK7, HS6ST1, CATSPERZ, CCND2, BCL2L1, GHR, ADAD2, TSGA10, ERBB2, HVCN1, GH1, CLU, LEFTY2, CASP8, PPIG,
WNT5A, FUT4, GATA6, UCHL1, PRM3, ROPN1, CXCL10, TERT, JAK2, DGCR8, SPACA3, PSMC3IP, EGR4, PTTG1, SPINK2, POF1B, NPPC, KDR, IGF2R, RARRES2, CD68, NME8, ITGA6, CTCF, VCY,
SMAD4, LHX9, NR5A2, NXF2, CFAP298, MKRN3, NOS3, FANCA, AURKB, RNF17, MLH1, PDE3A, CASP1, PRSS55, TXN, SIRT3, H4C6, MEI4, SOD1, HOOK1, NEUROG3, IRS2, CETN1, BECN1, IL5,
HSD11B2, OXTR, AKR1C3, MEIG1, IFT20, ZFP36L2, ZAN, SMAD5, ARRB1, CSTF2T, EREG, ACTL9, GSK3B, TSSK1B, FKBP6, NXF2B, CEBPB, HGF, SYNJ2BP, TDRD12, MPO, DHH, TFAM, TEKT4, MAGEA4,
EQTN, ARID1A, RPS6KB1, METTL14, TMPRSS2, ALPP, DEFB119, GREB1, RPS6, CCL4, FANCD2, PON1, LRGUK, SOCS3, PROP1, NPR2, AIRE, HMGA2, SERPINA5, CDKN2A, CCNA1, ACRBP, UBE2B, CCL3, KDM3A,
H4C7, DLK1, SPRY4, MSX1, SMC3, TET3, CHEK1, PARP1, PIWIL3, CXCR4, GLB1, NODAL, TBP, DNAJB13, PTGS1, CCNA2, CYP26A1, UTY, WTAP, CD19, SMAD9, SGK1, HLA-C, KDM5D, PDE5A,
CCIN, POLG, TAF4B, PTH, KRAS, NLRP3, NTRK1, BUB1, NR1I2, CFAP61, KRT18, GH2, RIMBP3, RPS4Y2, CFAP58, YTHDC1, VCAM1, FGF23, COL1A1, ATG7, F2, ERVFRD-1, ITGAM, MAPK1, HDAC9,
TSHB, MYH14, GC, RNF8, PTX3, EGR1, TERF1, TGFB2, SOX30, CDKN1A, MAF, FLT1, ALPL, FANCL, EIF4ENIF1, SULT1E1, RAD21, LHB, TGM2, MDM2, TEX19, BMP6, CDH17, CGB5, TAC1,
MDC1, FBN3, PHF7, NDN, HPRT1, ESRRG, H1-8, TTC21A, BCL2L11, MTRR, H2AZ1, GOPC, RSPH6A, ZSWIM7, MTR, NOTCH1, KEAP1, CENPA, DRC9, ADIPOR1, ACVR2A, IFNA1, SPAG4, MAPK8IP1, GATA3,
PATE1, GNAS, TGFBR1, IDO1, STAT5A, SPAG11B, SELENOP, SEMA3A, HP, CDC42, APOA1, MMUT, MME, SPATC1L, VEZT, MGAM, PGRMC2, ASZ1, IFT88, SLC2A3, VIRMA, HOXA13, EDN1, CCNB3, BNC1,
HSD11B1, RBMY1F, PLK1, SST, APOB, EXO1, SPAG16, TPPP2, STAT5B, EZH2, BMPR2, FOXO4, FGF21, BUB3, MYD88, DNAH7, HSD17B4, CDKN1C, HDAC1, SI, GJB2, MYB, ACTA2, SRD5A1, CYP27B1,
SHH, TP53BP1, TGIF2LY, DRC7, MAGEL2, SLC39A1, H6PD, CFAP221, MIF, CALR3, ARL14EP, MNS1, SEPTIN4, SFRP4, E2F1, ADIPOR2, MAPK8, VDAC1, LARS2, CXCL1, VDAC3, MT1E, OR1D2, SLC22A14, IL22,
MORC1, C3, PRKDC, AMELY, DRD2, ESX1, IQCH, MLH3, SLC25A18, ATG5, PNLDC1, CCR5, FKBP10, SDHC, MAP2K1, HSPE1, PLK4, CDK4, RPL7, ARGFX, GPR3, NFKBIA, PRDX1, CD63, IFNB1,
RB1, CYP1B1, YAP1, CFAP300, TFRC, CARTPT, PAX8, SLPI, GATA2, TGM4, SAGE1, FANCI, ALKBH1, AQP7, WRN, NQO1, APOE, ADAMTS1, CDKN1B, SPIDR, DIO2, AKAP1, HPGDS, IMMP2L, CAV1,
PLAGL1, NSUN7, FOXL3, UHRF1, YTHDF1, RBMXL2, PABPC1L, CFAP54, KATNAL1, FMN2, DCXR, ACVR2B, RHOA, XDH, CFAP52, SPATA33, BSG, TLR3, MFN2, KAT2B, PTGER4, DNAH12, NME5, BMPR1A, RNASE10,
ANXA2, SLC2A1, TGFA, ERAL1, KLF9, TSHR, ARRB2, CYP3A4, ACVR1B, LHX3, CLPX, CDX2, FGFR2, HENMT1, ERV3-1, HNRNPC, IGFBP2, LMNA, PPP2R1A, F3, TBPL2, BGLAP, FURIN, YTHDF3, H1-0,
PRDX4, KHDRBS1, MUS81, PDGFRB, CCNB1IP1, EIF2AK3, IZUMO1R, HSD17B7, OFD1, CEP112, PUM2, HNF4A, SETDB1, GATA1, MMP3, ITGAX, AURKA, CAPN10, TNFRSF1A, TEKT5, APOH, ATR, SLC25A31, RPS4Y1, SREBF1,
CD163, PPARD, PCNT, GLI1, EPCAM, CD86, AGFG1, DRC5, EIF1AY, TXNDC8, LPAR3, TSC2, CRY1, RPL10L, SCRT2, CCDC38, TH, OOSP1, PMAIP1, UBE3A, IFT27, GUSB, SELL, HSPA1B, NES,
LIPE, RARA, CNOT6L, IZUMO4, UBR2, RHO, BIRC5, SYCP2L, BRWD1, RFX2, SP6, JAG1, PTGDS, TXNDC2, CD274, CBS, MSX2, FKBP5, ACVR1, NDC80, PPIP5K1, PER2, VWF, DYNC1I2, PGK1,
MRC1, LRRC52, SERPINA12, SLX4, CFAP74, MCMDC2, TEX46, SPATA19, HMGCR, SIRT6, VDAC2, KDM1A, CTRB1, PEG10, OTX2, PTGES, PAQR8, CD81, IL7, IQCF1, ODF4, CD52, OOSP2, EEF1A1, TBC1D21,
CD36, PCSK5, SCML2, CGA, GSTP1, TRPV1, ELSPBP1, TUBB4B, IL11RA, CKMT1B, B2M, KAT2A, MC2R, APLN, SOX10, EHMT2, HELQ, PHGDH, PDGFRA, DZIP1, TEX13A, HSPA8, SNAI1, CD46, STAT1,
VCAN, MRPS22, XIAP, CTRB2, CFAP53, GDF3, NR4A1, PLAU, ATP1A4, CYP1A2, GRB10, RUNX2, TCF4, SIRT2, DEFB1, AMELX, IL17RD, AMY1B, APP, DPP4, ZEB1, ATF6, ADAM17, PRKG1, KIF19,
LY6K, NCOA1, KIF3A, HSPB1, TPST2, CLOCK, ZFPM2, LDLR, PTGFR, UCP1, CNTLN, AQP9, VAX1, RAB5B, TRIM28, GGN, GALNTL5, XRCC5, HESX1, DNASE1, DACH2, RHOXF2, CD80, G6PD, SCARB2,
FOXO6, SPATC1, PHC3, NECTIN1, TIMP2, SERPINA6, HDAC3, THBS1, CDYL, IZUMO3, PABPC1, CPE, PPP1R36, CEP164, AOPEP, ZGLP1, RBBP8, NECTIN3, CALB2, SPACA5B, TCHP, KIR2DL4, AQP8, ANXA8, ENKUR,
HSPA4L, SERPINA7, MC3R, HLA-DQA1, ATRX, MAPK14, CCL11, STK11, ELN, GNAQ, FLRT3, HSPB3, HLA-E, LPL, CBX2, DNAH10, PLAT, PRDX2, ISM1, DCST2, ENO1, FANCC, SLC9B1, SUN3, TLR1,
DUSP6, ADAD1, PKM, XRCC6, KRT8, ERN1, KATNB1, SMARCA4, XRCC1, PAX2, PTPN11, ECM1, SPAG8, DKK1, COMT, ZC3H13, CXXC1, CTLA4, PRSS21, FGFR3, AZGP1, CKM, WDR20, NCOA3, APAF1,
RBM15, IL1R1, F11R, PCSK4, PRF1, IFT140, EPO, CEP63, PATE4, RPTOR, CYP11B2, SLC9A5, MCAM, TMPRSS12, HNRNPA2B1, CNTROB, S100A6, RAB2A, FANCB, BBS4, DPPA4, IDO2, RBM46, GLP1R, TET2,
PSTK, RHOXF1, PTPRN, MSH6, CFAP206, ITLN1, EPS8, LMNB1, TDRKH, SNRPA1, CKB, COL3A1, ARL13B, SLC9B2, ESRRB, TUBB, SHCBP1L, VIM, CCNB2, NPAP1, CYB5A, KRT7, MAP1LC3B, PIP, MMP1,
SLC26A3, POU1F1, SPACA7, ACTRT1, LSM14B, DMRTB1, FETUB, UQCRC2, IL3, HLA-A, RAD51C, TAF7, KLB, ZSCAN4, UBC, TOX3, MSTN, EIF4E, SEPTIN7, PARK7, CATSPERT, CTCFL, CDC25A, HNF1B, BRIP1,
CD69, EPRS1, ABHD2, KIF17, EDN2, PSMA8, ZFP57, CSF1R, PTK2, BAK1, HDAC2, NTSR1, CANX, DCAF17, RBMX, EP300, ZNF44, BCL6, LRP5, RELA, IL33, PDILT, CKMT2, RAD51AP2, KPNA7,
MMP7, TNFSF11, NTRK2, H2BW1, XBP1, GTF2A1L, RARG, DNAJB1, INSM1, SERPINC1, NRIP1, ERCC1, SPZ1, TGFBR3, VPS54, ITGAV, CCP110, LY96, ZNF629, CCL20, OVCH2, ZNF501, CDK6, RARS1, SPATA4,
ZNF763, ZNF436, COL1A2, XPO5, MAP3K1, EIF2AK2, ACTRT2, EOMES, ZNF569, NR1D1, CEBPA, SNAI2, CCND3, ABL1, METTL16, LEFTY1, SUMO1, MSH2, PROM1, NCOA2, EME1, PUM1, VTN, ERBB4, IQCN,
WNT6, PYY, PXT1, PLA2G4A, UCN, CP, TUBA4A, CTSL, DYNLL1, CD55, VCX3A, SMAD7, TSPAN33, ELANE, SP1, NOS1, GPT2, SYNE1, ADM, HSP90B1, AKT2, PAPOLB, PIR, KLRD1, PLPPR3,
NOTCH2, RBMY1J, AGO3, DYNC2H1, CLDN7, NPM2, STUB1, PCSK1, NASP, HOXA9, TRDMT1, BCAS2, CABS1, RXFP1, IKBKB, PRDX6, CEP290, KCNQ1, STS, SWSAP1, RPGR, PALB2, WEE1, SLC9A3, MCL1,
CTSB, AVP, LGR4, STC1, TSPYL1, PMS2, PROKR1, RICTOR, CEP78, CDC25B, ATF7IP, SPANXA1, SULT2A1, ABCA1, TEX13B, HSPB2, TLR9, CEP128, PRKAR1A, CDC20B, PMCH, VPS11, KNG1, RAB11A, CLDN3,
FH, ULK1, ZBED3, RASGRF1, MKI67, CD40, HDAC6, FIGNL1, PTCH1, LCN2, PACRG, NXF3, NR3C2, SOX5, AKR1B1, IGF2BP1, TOP2A, REL, SIRT7, PANX1, DMXL2, SMC5, NECTIN2, CRHR1, VCL,
CCDC146, CATSPERG, SERPINA1, BTC, PSME4, HSFY2, MAP3K5, TGFBR2, SQSTM1, TINF2, CEACAM5, NHLH2, ALPI, WNT3, NCOR1, CMKLR1, RBMY1B, RPAP3, GSTM2, PDIA3, CFAP157, NOG, HSF5, ANPEP, LGR5,
SLC2A8, FANCG, CD59, PTPN1, SMC1A, GSTM3, ALDH7A1, NKRF, GLI2, MND1, MFN1, SPINK1, TTR, TEX38, SORD, SLC9C2, MAGEB4, NUP107, NCR1, ARMC12, WDR62, SPANXA2, TRIM71, CX3CL1, POR,
OGG1, MECP2, ADRB2, TUT4, PINK1, ATP5F1A, VIP, XPR1, LILRB1, PLCXD1, CXCL9, SUV39H1, PTPRN2, CISH, ACHE, TOMM20, CTRL, CLDN1, CEP131, ELOVL2, EZR, THADA, LGALS3, TEX29, DDX6,
ANGPT1, UBA1, FNDC5, SDHA, SLC26A6, FER1L6, ANGPT2, SNRPA, DPCD, ATP4A, NAPEPLD, DSPP, CENPE, PRMT5, SPATA46, TMC6, ATP12A, GTSF1L, PTGER3, PPP3CC, RPS6KB2, GPR12, IFT52, LIN28B, ITPR1,
CXCL14, CYP51A1, VEGFC, SPACA5, GAL, HSPA1L, SAXO2, GSTM5, MAOA, MAMLD1, RET, AGTR1, CFAP100, CYP2D6, PRDX3, FABP4, BBS1, LCN9, AQP3, STK36, HBB, PIBF1, FER1L5, XRN1, MOS,
IFNA2, FEZF1, NOD1, CYP2E1, FBXO47, HCRT, TIMP3, ZNF322, DHCR24, IL9, HNF1A, HROB, CD38, RXRA, SELENBP1, TSC22D3, CAMP, TOPBP1, GLIPR1L1, ALPG, NOS2, TUBB2A, PPP3R2, DNA2, CYBB,
GREM1, LDHA, USP9X, KCTD19, IGFBP5, PITX1, SEPHS2, OTOF, RBM44, DHFR, TRIM36, WNT9B, HASPIN, IL6R, WNT3A, GHSR, LHX4, NSUN2, UCP2, PLCB1, GLI3, KPNA6, RPLP0, PRTN3, FEN1,
SPATA31E1, GNLY, DDX3X, CYLC1, TWNK, CALR, DCN, HTATIP2, LIG4, CCNYL1, TLR5, CFL1, GOLPH3, ITGA1, IGFBP4, SPEF1, GCM1, DMRTC2, DIRAS3, SLC26A4, ADAM10, TYRO3, ESRRA, CREBBP, CNR1,
SPATA17, LATS1, FAAH, DLGAP2, IFT81, HAMP, CES5A, IER3, KIR2DL1, MAP1A, ELAVL1, INCENP, IGF2BP2, TSG101, TEK, INSL6, PPP1CC, NRF1, TLR7, NOTCH3, NR6A1, NOX4, PAX6, CRISP3, MTNR1A,
CUL3, DAW1, FGF1, SCD, PKD1, HSD17B6, PRND, SUN2, MYCN, KAT5, CNOT1, IFT46, PI3, GPR173, SETD1A, MYBL1, SELE, DRC3, GADD45G, CYP2B6, FCRL3, STX5, GHRHR, GNPAT, CYP2C19,
PPIA, CD151, ALOX15, DNM1L, RNF212B, PAPOLA, AFDN, LRRC56, CCDC62, CCN1, H2BW2, RAD51B, DAZAP1, JAG2, LTA, DUOX2, PIH1D1, CCR7, XRCC2, LAMP1, H2BC11, AMY2B, CENPS, TENT2, CBX1,
APEX1, LILRB2, HUWE1, PKDREJ, STAG1, DPPA2, PLIN1, ISG15, PLA2G3, TCF21, BRAF, AHSG, CA1, EPAS1, NR1H4, IRF3, CGAS, TMSB4Y, DUOX1, SMAD6, YWHAZ, CASP2, CBY1, TUBA3C, IL7R,
ALCAM, PTGER2, LEF1, HLA-B, ANXA1, RMI1, COX4I1, SPATA20, LRRC23, APOD, FSTL3, GOLGA2, MYH11, CCR2, TESMIN, CFAP161, HRAS, RBMY1D, SMARCA2, SETX, FIMP1, HLA-DQB1, DMRT3, CDC5L, PRKX,
CXCL2, TUBA3D, NUBP2, SPATA18, FBN1, DMRT2, CYP24A1, ATG12, KHDRBS3, EIF2B2, XRCC4, TPI1, MAOB, NTF4, KLRK1, GZMB, TEX53, AXIN1, CPEB2, AGO4, AGO1, AMY2A, SH2B1, ITPR3, SEPTIN1,
ZFP36, ALDH1A2, CTSS, TRO, GADD45A, SLC9A8, SLC71A1, ADCY3, RABIF, SASS6, PRDX5, TTLL5, FOXM1, CRHR2, SCGB1D4, CYP2R1, SLC39A14, TUBB4A, CLDN5, DDIT3, AK8, H2BC3, TYRP1, SLC9A1, PRKAR2A,
CCDC63, TAGLN, TNFSF13B, AXL, PIK3R1, SDHB, SPARC, RAD52, CRY2, CDH5, POC1B, WFDC9, ZPBP2, FOXA1, SHC1, MAT2A, CAMKMT, POLE, FHL5, TOP3A, RAG1, H3C6, FASN, PKD2, PRSS54,
LGALS1, ALDH1A1, FAS, KCNA3, KIF9, BBS7, IL1RN, RPS4X, CCDC196, MAD2L2, DLL1, GREB1L, HLA-F, PAQR7, BANF1, PSMD5, FZD4, SECISBP2, CCT4, ATP5PO, MAP1B, KIF2C, EIF4G1, AXDND1, UNC119,
H2BC4, TNFRSF11B, ZFP42, KRT19, XPNPEP2, USP1, GSK3A, HMGB1, SRSF3, TBX21, NUCB2, IL16, H2BC5, GBA2, FGD3, JAK1, CA2, CLDN4, TSPY4, DACT1, TFAP2A, GALNT3, CLCN2, RLN2, BBS2,
H2BC15, DCST1, DPPA5, NOD2, RBP4, TRAF6, RUNX1, CST9, LRRC34, KLRC1, FYN, SCRT1, SLC2A2, HFE, PAQR5, LONP1, GALT, ZNF346, SAXO1, ACTA1, SGO1, TBC1D20, IFT74, CD40LG, BCHE,
SPANXB1, ROPN1B, NOX5, H3C3, ARG1, TUB, CXCL5, ZEB2, DDB1, COL4A6, GRB2, SPDYA, H2BC12, EXD1, SLC2A12, CFL2, MAP1S, AXIN2, KMT2A, GCLC, CXCR3, TXNIP, HIPK4, SSMEM1, MSMB,
CD28, ACTL7B, ASRGL1, H2BC18, DEFB4A, RARB, MEN1, RPL13A, CAMK4, MYOF, H2BC17, RAB5A, APLNR, CUL4B, TMEM225, NELFCD, SPATA24, EEA1, ACD, ATRIP, TUBA1C, TTC12, NGFR, FAM9B, CHDH,
SMO, PTN, GJB6, KIF3B, TSPO, ELOVL5, CADM1, RAD9A, ABCB1, ATF3, LRTOMT, HTRA1, EGR3, CASP7, MSH3, PAPOLG, ATP7A, TUBA8, TUBB1, FOLR1, PIGR, ATP2B1, ODC1, ERCC2, C19orf84,
MMP14, RAD18, H2BC13, OR4C13, ZIC3, OPRM1, WNT11, H2BC9, H2BC14, GAS2L2, ANG, HSFX2, C4BPA, MSI1, EGR2, RSPH10B, TLR6, DLX5, SIRT4, GK2, KRR1, LRP8, NBN, CSNK2A2, SKP1,
OR2W3, TUBA1A, ARG2, UIMC1, NTS, MKRN2, MASTL, CCNE1, IRF1, A2M, IL1R2, PLA2G2A, HSPA1A, SPATA31A1, PTBP2, RLN1, AFM, PFN3, CXCL11, VCX3B, CETN2, E2F4, MAPRE1, SRSF1, TEAD4,
XPO1, QRSL1, FGD6, SERPINB2, TUBB3, GFAP, FAAP100, ACO2, COL18A1, DIO3, GGACT, TXNRD2, RPS2, YBX1, LRP2, FLNA, CST8, BANF2, NXF1, SGCE, RFX1, KRT5, FAM47C, SLC12A2, C10orf120,
LALBA, ATF4, ADCYAP1, EPHX1, RAG2, WDR19, CCDC183, CITED2, KAZN, C1D, RFWD3, WNT2, ESCO2, BCL2L10, MUC4, GGPS1, RNF4, GAS2, DVL1, RECQL4, FAM50B, HLA-DRB1, RPL32, TDG, RFPL4A,
LYZL4, POC5, OSTF1, PMS1, KIR2DL3, MUC16, UBE2A, CATSPERQ, NFE2L3, ZBTB22, SOD3, IFT122, IRAK1, RBPJ, UGT2B28, CMA1, CEL, CYB5B, KLF5, YY1, ZDBF2, ARNT, DNHD1, DNAH3, UBE2I,
PCDH11Y, CNMD, TRPV5, SUMO2, TACR1, DHFR2, BCL2L2, CACNA1E, TCF7L2, PKD1L1, NDUFS1, RMND1, FSCB, PARN, SULT1B1, GTPBP6, AKT3, BRSK1, POU5F2, CUL1, ADARB1, NPAS2, CD83, ADAM20, SPINT4,
NF1, PYDC1, FAAP24, SRSF10, P2RX1, DHRSX, IFNAR1, E2F5, NR0B2, EED, STK31, FBXW7, TNFSF10, FDX1, TXNDC9, RHOXF2B, GAS6, FANCF, MB, DDX5, MCPH1, FOXI1, SUZ12, FGD1, NPHP4,
ID1, PRKN, TEX30, MDM4, CUL4A, PP2D1, DYNLT1, EDNRB, REEP4, SLC34A1, PFN1, BMI1, ENTPD1, PTBP1, VCX2, NPC2, ITGB2, POLR3H, TES, ADAMTS9, TNFRSF1B, CNOT6, SPATS1, LRRC8C-DT, TBX1,
ADAM7, SUV39H2, FCGR1A, TXN2, FGA, KPNA3, GREM2, BMP5, TNFRSF8, AGTR2, FZR1, FANCE, DPEP3, HOXD13, PAX7, IFT172, TBL1Y, IQUB, TENT5D, TFCP2L1, C4A, TUBB2B, RASA1, EIF4EBP1, GNS,
ARL3, POU3F1, PLEK, H2AC1, CDKN3, NSUN5, SULT1C4, SPHK1, CCL7, TGIF2LX, CETN3, TBX6, TUT7, ORM1, ANKRD7, CTTN, CHD5, CST3, WNT1, GPRC6A, MX1, CD99, SULT1C3, COMMD3-BMI1, CDKN2B,
ZUP1, MYOD1, DYNC1H1, MOV10, AMBP, GOT2, SELENOS, CTSD, REV1, BMP8A, NPC1, ADCY8, RCC1, MMP10, VIPR2, ASMT, SPOCD1, LRRC8A, GCK, NPFFR2, BMP1, TXNRD1, AFF2, ACOX1, CCNE2,
CHTF18, CELF1, SAA1, NNAT, TIAL1, TNFRSF10A, SMIM20, ABCG2, ITIH1, UBE2S, PEPD, BHMT, CCT6B, CD209, SELENOM, ALDH18A1, FAM9C, SP3, SLC22A23, SPATA1, NOX1, TNFRSF10B, MORN3, IZUMO2, ZAR1L,
PDCD4, CEBPD, AFG1L, ENO4, NUPR1, KCNMA1, SLC39A9, ASPM, ADA, PALLD, SELP, NRP1, G6PC3, H2AZ2, ADAMTS16, EIF4A3, RECQL5, SOCS1, PBX1, BCR, PZP, TRIM8, DPRX, KLF15, RAPGEF3,
ITIH2, SLC39A8, TLR8, SELENOT, TTLL8, DPY19L1, CITED1, ART3, DKC1, MYRF, CD1D, AGER, FAM209A, PPP3R1, ASB9, DUSP1, TEX13C, CEP57, ELAVL2, SLC35A2, UGT2B7, CTSG, PIH1D2, ESCO1, ABHD16B,
BLM, CHUK, PLAC1, GFER, HNRNPK, PER3, NAIP, ALMS1, RORA, USP8, P2RX2, DLL4, KDM6B, COL4A1, RLIM, NPY1R, TTLL9, RABL2A, TAGLN2, ITGB5, HSFX1, SCARA5, CFAP73, GADD45B, DEFB124,
VRK1, CNGA1, PDS5A, ITGA5, WNT7B, SIRT5, MIER1, SELENOF, PTGES3, CFAP57, PRDM16, TAS2R3, PRKCA, ATG3, SELENOV, THRB, RPS6KA1, PTGER1, GSDMD, MROH7, PDGFA, BARD1, KLKB1, EIF2B4, FABP9,
TBPL1, LAMP2, IFT54, PNMA3, CNOT8, WAPL, TP63, CIB1, SAA2, BGN, CEP192, SPIRE1, RDH10, UBE2K, OSR2, SPATA31D1, GSN, HUS1, SPEM2, CASR, MMP26, CYP2C9, SLC22A2, UGT2B17, CCL21,
NCF1, AKR1C2, MBL2, TACR2, CRABP2, ARSL, TEX13D, TTLL10, MUC5B, RIBC1, FCGRT, RGS2, ACAN, ACTR3, FKBP1A, TYSND1, IKBKG, CEP170, CCR1, FGR, RPS27A, CD24, TNFRSF25, RAPGEF4, CDC25C,
HOXB1, CBY2, NEK2, IFNA17, CCT3, MGLL, PNPLA2, HNRNPDL, PSG2, SELENOK, UPF1, CEACAM3, MGAT4D, CTBP1, SP100, UGT2A2, NOP2, MAP3K4, DHCR7, GALP, SLC16A3, L1CAM, TBX3, PLEK2, ERCC6,
EEF2, CERT1, PFN4, AQP11, AQP5, EDNRA, OMA1, CCRL2, ITGAE, PDPN, SKP2, CENPT, ITIH4, IFT22, TFEB, TRIM37, PEX10, GGT1, CENPC, PDPK1, CARM1, RAD51D, OXCT2, UGT1A6, TMEM11,
RPS3, CX3CR1, VAMP7, NCOR2, EHD1, SNCA, ACSL4, RBL2, MTNR1B, RHEB, KIF27, SAG, NCR3, GP2, MAN2A2, CDC14A, KDM5C, EPB41, ENTPD6, RAB6A, JAM3, CENPI, LUM, NR1H3, WASL,
DLGAP5, SOS1, UBQLN3, NPPA, SRI, GAS1, C2orf92, ORM2, DYNLL2, RGN, TESK1, PFAS, TRPV6, PDHA2, PITX2, DCP1A, ALK, UGT2B4, CXCL13, CBX3, WAS, EHMT1, MMP13, OGN, KDM3B,
FAM170A, GJC1, TYR, SLC6A4, ABCC4, BSPH1, WFDC2, BBS9, BBS5, MRAP2, TUBA1B, PREP, ANXA4, EIF2S3, UGT1A3, WDR35, TOP2B, NELL2, PCSK2, HCLS1, UTP14C, SLX1A, ADAMTS20, PLCH2, LAP3,
H2AB2, JARID2, RRM2, RBM15B, IGF2BP3, BNIP3, FZD1, LIPN, CS, CEP55, JUND, HABP2, PSG5, CALB1, SP7, TKTL1, PARP2, VEGFD, FBL, RPGRIP1L, RBM8A, LPAR1, PAIP2, MAP1LC3A, SIN3A,
THRA, IDH1, ATP10A, HERC4, UGT2B10, UGT2B15, RNF168, TOP3B, SCNN1A, UGT2B11, BRD2, PLXNA1, USP7, SLC17A6, MYLK, TRPV4, FOXG1, TBC1D4, UBE2C, RYR1, PSMA3, NLRP9, HAVCR2, TP73, MDK,
UGT1A10, SUOX, CCDC170, NIPBL, PRAMEF12, RPS6KA2, KAT8, LYVE1, FGD5, WDR93, NTF3, ISL1, HTR1A, HTR2C, TFPI, NHEJ1, SOCS2, TF, LMNB2, PDCD1, SLC5A5, LCK, COL4A5, CFAP45, MEFV,
HOOK2, TAF4, KDM5B, TJP2, IFITM3, RPS16, SEMA3E, STON1-GTF2A1L, HEY1, SMPD1, STAT6, MMP8, ILK, GABARAPL1, CYC1, UPK1B, G6PC2, PAX3, MADD, RNF216, TUBGCP5, PDE11A, PLCD1, MAPK9, SP9,
PSMC3, CD1C, STPG2, PCDH11X, F5, MYH9, GSTA3, LGALS3BP, CDKN2D, SPI1, PLCD4, TRIM25, VEGFB, UGT1A4, RPL39L, SIM1, RRM1, MAPT, TCF3, SLC1A5, ACSBG2, JMJD1C, LRPPRC, UGT1A5, CD200,
NID1, TMEM150B, XPA, IRX3, TPM3, PTGFRN, RTL1, VANGL2, UGT2A3, SLC11A2, SELENOH, PSG1, GTF2H3, TUBAL3, CCT7, YIPF5, H1-1, EEF1A2, IGFBP7, FGD4, GDF15, IFIH1, CAMSAP2, CSMD1, SLBP,
FOXD3, TUBA3E, BCL11A, ROS1, ANAPC13, BACE1, UGT1A8, IFNA4, RFX3, BRD4, COL5A2, INVS, RXRG, IGFBP6, RPL39, SLC5A2, SIX6, SIX1, SEPTIN6, PHLDA2, PDGFB, P4HB, ARF1, IFNA13, NLRP14,
CEP120, ZNF679, ZNF32, RUVBL1, PDLIM1, CST11, TXNRD3, PDE4A, NSUN4, CHMP2A, CELSR1, TCHH, COX6B1, FCGR2B, ZNF705G, LOC112694756, SFRP1, PRKD1, FLT4, DNAJA1, SLC16A4, SOX15, POC1A, FXR1, NUMBL,
DHX9, MET, ZNF217, IL17F, VCP, RPL30, UGP2, RAB4A, POLR2C, SYP, GALK1, NUMB, CCDC141, HCRTR1, TMCO2, ATG16L1, SMARCA5, SPAST, FADD, BET1L, PEBP1, TYK2, ALDH1A3, UMODL1, SWI5,
ADAM12, WDR11, HDAC4, TRPM7, AGBL5, PSMA7, PIF1, CYP7A1, SPPL2C, DEDD, SMC6, FKBP3, CKAP5, CD99L2, POLI, MIXL1, OR1I1, CLIP1, ACO1, RBFOX1, TLN1, DHX58, HELLS, LNPEP, GPR61,
NLRP11, LYZL6, CLEC11A, FIGN, AK1, GAD1, DBF4, IFNA8, SERPING1, OSM, TWIST1, IFNA5, IAPP, RELB, FIS1, S100A10, FOLR2, CAPN11, FCGR2A, RPL11, AQP1, CSTF2, SDF4, PPARGC1B, EIF2B5,
POLR2A, TCF15, RBM5, ERBB3, CDC6, MAGEB2, IFNA14, IFNA21, PSMB1, SLC4A4, SFRP2, NFE2, IRS4, EBAG9, NPM1, VSX2, RPS26, PTGDR, SERPINF2, BBC3, FAM107B, SELENOW, ITGA2, UPF2, IL37,
AKR1C1, MSN, CD27, VRTN, IFT57, FNDC3A, UGT1A1, BTRC, RUBCN, GSTA1, PPIB, RFX5, RAB8A, DRC10, MTCH2, SALL1, IFNA6, CCT8, NR1D2, ADAM18, IGSF10, PSG7, ENTPD2, CUX1, KIF11,
CENPH, HSPA14, FTHL17, MAD2L1, SREBF2, ARF6, TMEM18, CDK5, IFNA16, CFD, NOTCH4, GLRX, IFNA7, IFNA10, TSPY2, LCN8, CTNNA3, RBX1, CEACAM21, ALKBH3, UTP14A, EFCAB6, LMTK2, SHKBP1, SEMA7A,
RPS6KA3, CFAP97D2, LGALS9, FLT3, AIM2, ITGA4, TTC21B, CHD4, SPINK13, CD5, RAD17, REV3L, SEC16B, TJP3, HPGD, FBXO5, ATL1, UGT1A7, SRSF7, CLDN10, PLAG1, PRMT6, SELENON, LRP6, DAAM1,
OLR1, NLRP1, PGAM2, PCK1, HMGCS1, LCN6, SMG7, TAS2R43, PXN, TOMM22, TNKS, ADAMTS5, KLF12, PGC, ATP2B2, FOXJ2, HTT, DYNLRB2, PCYT1A, SPIN1, RYR2, RNH1, NR1I3, USP2, H3-3A,
FDFT1, FTH1, EMX1, IFT38, DUSP12, MFF, ADAR, GABARAPL2, LYN, C2CD4B, LAMC1, ADAM32, NCOA4, CBLL1, ACSBG1, THBD, ERCC4, PTGIS, HTR2A, LOC102723407, SPACA9, NTN1, ADAM28, HAS3, UBE2N,
RING1, BCL2A1, PNLIP, HSF2, SPTB, HAUS7, CST9L, PTHLH, PAFAH1B1, GAD2, RUVBL2, CDC7, RDX, SELENOI, NFATC1, HSD17B11, MAP3K12, FOXH1, POSTN, AANAT, RAMAC, SORBS1, ACVR1C, SPATA31A5, KDM4A,
CXCR2, SYNE4, FZD6, IDH2, CDH6, SCARA3, EIF4A2, CNNM1
